ZNF441 (zinc finger protein 441)
Homo sapiens, ChEA3 tissue library, retina

Content: genes co-expressed with the factor in samples of this tissue

Co-expressed genes (300):
IFT38, BCLAF3, KIAA0825, UNC79, CDKL5, DGKB, GRM7, RPS6KA6, PLEKHA5, CCDC40, ZNF157, ACTR3B, PTGR3, IRAK1BP1, CACNA1C, NPHP1, RNF152, ARHGAP26, GABRB2, PRDM5, TMEM220, PPM1K, NTRK3, MYO5B, ZNF568,
FGGY, CTD-2554C21.2, HYDIN, DAO, TUBGCP5, UNC80, NEK10, ZNF525, CFAP65, SCD5, NAPG, SGSM1, ATE1, TCTN2, GRM5, ZMAT4, C4orf50, GRID2, METTL6, BBS5, NTM, ZFP14, ZFP82, LRRC57, FBXL13,
ZNF793, XKR4, PER2, TMEM266, GRID1, SLC35F4, NEGR1, RP11-515E23.1, FPGT-TNNI3K, TTBK1, PIWIL1, ZNF677, NYAP2, CCDC144BP, DNAH10, CTXND1, MCPH1, AP4S1, SPMIP8, EIF4E, EFCAB6, SYT14, TRPV6, DNAAF1, ARHGEF9,
ZNF611, ZNF804B, MTPAP, AL121578.7, AK9, KHDRBS2, RP11-797H7.1, MXD1, PXYLP1, KASH5, ALG10B, ZNF44, ZNF585A, ZNF566, MFSD11, COG6, SCRG1, FAM227B, SPATA17, CTC-344H19.6, ADAM20P1, SCN2B, ZNF549, PLEKHD1, ZBTB7C,
RAB6C-AS1, PDZD9, GABRA6, ZNF667, IGSF22, GABRA2, CD47, ZNF527, FNTA, PCCA, MCF2L2, PTCHD1, PEX1, PABIR3, ZNF37A, ZNF440, ZNF439, TRAPPC3L, NR1H4, MTATP6P16, VIPR1, RNF115, SLC5A7, CCDC180, SOCS7,
ZNF345, PRKAR1AP1, CHMP1B2P, ZNF346, ITPRID1, GAGE1, MTND5P12, RP11-12A20.7, WDR89, USP17L11, SLC2A11, FOXI2, PATE3, FAM182B, OR5P2, MTND5P19, MTND2P15, FBXO40, CACNA1I, TRIM72, BP-2189O9.2, PARP11, TBC1D32, MTND5P29, ZNF529,
GTF2IP7, OR2L13, RP11-452D2.2, MYOM2, PON3, VPS13B, LL0XNC01-16G2.1, BPIFA3, SLC15A5, SNX29P2, ANKRD20A4P, MCTP2, CCR6, CTTNBP2, NDUFA9, RP11-629F19.1, DDX60L, MTCYBP11, SLC2A9, ANKEF1, MTCO3P42, UGT3A1, LECT2, ADAM2, RPL23AP66,
GALNTL6, RP11-17M15.2, STK33, ZNF548, MTND4P23, GAGE2A, RP11-15B24.5, LRIG2, XKR9, AKAP4, FAM157A, RP11-1109M24.14, SLC7A14, HSH2D, KIR2DL1, OR4K3, TMPRSS15, MTND4P27, MTCYBP3, RP1-130L23.1, ANKRD44, SLC28A2, STOML1, POTEI, C16orf78,
ZNF506, LRRC37A11P, ADIPOQ, WDR31, FAM194C, DEFB108A, ACSBG2, MMAA, RP11-755J8.1, PHACTR3, CSMD1, KCNE1, UGGT2, USP17L15, TERB1, ABCA5, OR7E11P, MS4A1, ANKS1B, NDUFAF5, SMG1P7, CDNF, SMIM8, CCDC102B, ZNF585B,
TCEANC, AC115115.4, CCL16, SLC15A1, RP11-379K17.9, GSTM5, CSMD2, USP33, RP11-481A20.10, RNFT2, CACNA1D, HNRNPA3P11, RP11-216M21.1, ZBTB24, AC092933.4, MTND5P7, MTCO1P25, SCUBE2, FOLH1, OR7A10, CDC27P3, RP11-583F2.1, ZBTB49, FAM221B, AKR1B10P2,
FAM106A, SRRM1P3, KYNUP3, LPO, OR2T7, MGAT4C, HECW1, AC073072.6, ZNF844, MTCO1P1, RPS6KA5, KCNJ6, GALR1, SLC7A9, FUT3, SPATA31G1, SPIB, CCDC146, CCDC66, DNAH12, RPL21P135, CRTAM, TPM4P1, CTC-258N23.3, HSD3B1,
ELAPOR1, GRIP2, ACSM3, GTF2H5, MC2R, TRMT9B, LRRC25, DENND2C, DUOX1, MTND6P15, ZNF445, ZNF385C, OTOG, TCAM1P, PRRG3, TRPC6P1, SSX2B, SNX27, DMBT1L1, LOXHD1, AP000705.8, ZNF829, ZNF229, RP11-461G12.2, AC072061.2
